Organism: Homo sapiens
Source: Gene Ontology annotations
Aspect: molecular function
Evidence codes: IDA direct assay; IEA electronic annotation; IPI physical interaction

Genes annotated directly (11):
- AATF (apoptosis antagonizing transcription factor): enables, IPI with DAPK3 PMID:10580117; IPI with PAWR PMID:14627703
- ATF2 (activating transcription factor 2): enables, IEA
- ATF4 (activating transcription factor 4): enables, IDA (has input DDIT3) PMID:11478948
- CRX (cone-rod homeobox): enables, IPI with NRL PMID:10887186
- DAPK3 (death associated protein kinase 3): enables, IPI with AATF PMID:10580117
- DDIT3 (DNA damage inducible transcript 3): enables, IDA (has input ATF4) PMID:11478948; IDA (has input ATF3) PMID:8622660
- JDP2 (Jun dimerization protein 2): enables, IEA
- MRTFA (myocardin related transcription factor A): enables, IPI with MYOCD PMID:14970199
- NRL: enables, IPI with CRX PMID:10887186
- PAWR (pro-apoptotic WT1 regulator): enables, IPI with AATF PMID:14627703
- PMF1 (polyamine modulated factor 1): enables, IPI with NFE2L2 PMID:11256947

GO term: leucine zipper domain binding
Binding to a leucine zipper domain, a protein secondary structure exhibiting a periodic repetition of leucine residues at every seventh position over a distance covering eight helical turns.
Identifier: GO:0043522
Synonyms: leucine zipper binding
Parent terms: is a LRR domain binding
